Organism: Homo sapiens
Source: miEAA, NPInter mature

microRNAs (13):
- hsa-miR-92b-3p
- hsa-miR-342-3p
- hsa-miR-23c
- hsa-miR-25-3p
- hsa-miR-376c-3p
- hsa-miR-92a-1-5p
- hsa-miR-23b-3p
- hsa-miR-665
- hsa-miR-23a-3p
- hsa-miR-367-3p
- hsa-miR-216a-3p
- hsa-miR-363-5p
- hsa-miR-130a-3p

microRNA set: NONHSAG018664
